GO term: tRNA C3-cytosine methylation
Species: Canis lupus familiaris
Database: Gene Ontology annotations
Description: The process whereby a cytosine in a tRNA is methylated at position 3 of the cytosine.
Identifier: GO:0106217
Parent terms: is a tRNA methylation
Aspect: biological process
Evidence codes: IBA biological aspect of ancestor; IEA electronic annotation

Genes annotated directly (1):
- DALRD3 (DALR anticodon binding domain containing 3): involved in, IBA; IEA
